Organism: Mus musculus
Source: CellMarker 2.0
Tissue: Bed nucleus of the stria terminalis
Condition: normal

Marker genes (4):
- Lamp5 (lysosomal-associated membrane protein family, member 5): experiment (PMID 31178122)
- Cplx3 (complexin 3): experiment (PMID 31178122)
- Npy (neuropeptide Y): experiment (PMID 31178122)
- Id2 (inhibitor of DNA binding 2): experiment (PMID 31178122)

Cell type: Neurogliaform cell, Bed nucleus of the stria terminalis
Cell Ontology: CL:0000693
Papers: Single-Cell Multi-omic Integration Compares and Contrasts Features of Brain Cell Identity. Cell 2019 (PMID 31178122)
